Organism: Homo sapiens
Source: Harmonizome dataset DGIdb Drug Targets 2026
Set type: drug
Association: protein-drug associations by data aggregation and curation
Measurement: association by data aggregation

Genes (7):
SLC22A1, HTR1F, HTR1D, HTR1B, HTR1E, HTR4, HTR1A

Gene set: ZOLMITRIPTAN
Link: https://dgidb.org/results?searchType=drug&searchTerms=ZOLMITRIPTAN
